regulation of phosphoprotein phosphatase activity (GO:0043666)
Drosophila melanogaster, FlyEnrichr library GO Biological Process GeneRIF Predicted zscore

Set type: genes predicted for the term from their co-expression with genes already linked to it

Genes (18):
ADD1, nito, hang, Rok, POSH, Nup153, H, pds5, Spc105R, hop, Ge-1, fs(1)h, east, woc, sqd, Pcl, dx, rin
